Organism: Bos taurus
Source: Gene Ontology annotations
Aspect: biological process
Evidence codes: IEA electronic annotation; ISS sequence or structural similarity

Genes annotated directly (4):
- CASP3 (caspase 3): involved in, IEA
- TRAF2 (TNF receptor associated factor 2): involved in, IEA
- ZDHHC5 (zinc finger DHHC-type palmitoyltransferase 5): involved in, ISS; IEA
- ZDHHC9 (zinc finger DHHC-type palmitoyltransferase 9): involved in, IEA; ISS

GO term: positive regulation of pyroptotic inflammatory response
Any process that increases the frequency, rate or extent of a pyroptotic inflammatory response.
Identifier: GO:0140639
Parent terms: is a positive regulation of inflammatory response
Regulates: positively regulates pyroptotic inflammatory response
